# autosomal dominant nonsyndromic deafness 3A

Organism: Mus musculus
Source: Alliance of Genome Resources disease annotations
Evidence codes: IEA electronic annotation

An autosomal dominant nonsyndromic deafness that is characterized by prelingual, high frequency hearing loss and has material basis in mutation in the GJB2 gene on chromosome 13q12.

Associated genes (1):
- Gjb2 (gap junction protein, beta 2): implicated via orthology, IEA based on GJB2 (Hsa)

Identifier: DOID:0110564
Synonyms: autosomal dominant deafness 3A; AUTOSOMAL DOMINANT NONSYNDROMIC HEARING LOSS 3A; DFNA3A
Parent terms: is a autosomal dominant nonsyndromic deafness
